# Fetal Development-L2-Cerebellum-Purkinje Neurons

Organism: Homo sapiens
Source: Enrichr library Azimuth 2023
Set type: marker genes of a cell type
Resource: https://azimuth.hubmapconsortium.org/

Genes (9):
EBF1, FOXP2, ADGRB3, GRID2, RORA, AUTS2, ADGRL2, NRG1, GRIK1
